Organism: Mus musculus
Source: miEAA, miRTarBase mature

microRNAs (19):
mmu-miR-181a-5p mmu-miR-329-3p mmu-miR-362-3p mmu-miR-1969 mmu-miR-340-5p mmu-miR-324-3p mmu-miR-26a-5p mmu-miR-335-5p mmu-miR-466i-3p mmu-miR-717 mmu-miR-421-3p mmu-miR-3097-3p mmu-miR-466o-3p mmu-miR-204-5p mmu-miR-211-5p mmu-miR-466f-3p mmu-miR-190a-5p mmu-miR-466m-3p mmu-miR-335-3p

microRNA set: Tcf4
